Transcription factor: TTF1 (transcription termination factor 1)
Species: Homo sapiens
Database: ChEA3 tissue library, circulatory
Content: genes co-expressed with the factor in samples of this tissue

Co-expressed genes (300):
RBM34, SNRPB2, BCAS2, PSMD7, IK, ZCRB1, RSL1D1, GTF3C6, MRPL47, TEX30, MRPL50, EIF1AXP1, DDX46, SNRPF, PDCL3, SARNP, CCDC59, FASTKD3, TRMO, DNAJC8, NAA20, NDUFA6, MRPS31, NOL8, SRP19,
GNL3, THOC7, PFDN4, LSM3, IFT25, PIGBOS1, TRMT10C, MIS18A, RBM8A, CACYBP, CPAP, POLR2K, SMN2, MRPL20, FRG1, TRMT6, ZNF830, GGCT, RFC4, CWC15, PSMA2, MED6, COX6C, MNAT1, MRPS9,
MRPS18C, DNAJA1, ING2, SRSF7, DNAAF4, WDR70, RPAP3, MTIF2, HAUS1, COIL, BRIX1, MICOS10, PSMC6, MPHOSPH10, SSBP1, HAVCR1, CKLF, ZNF684, PPIG, TEFM, CIAO2A, EEF1E1, MRPL13, TUBD1, CDC26,
SVBP, TIMM10, ATP5F1E, BCCIP, USP16, SLIRP, RAD18, YEATS4, GPN3, TMEM18, DDX55, SSB, EFHB, ZCWPW2, ATP23, COX17, TIMCC, AKNAD1, NAE1, CIRSR, WBP4, DNAJC2, SNRPE, NOL7, MRPL39,
SNRPG, WBP11, FSAF1, TMEM60, PFDN2, RPL34, NT5C3A, LDHBP1, XPA, LYRM2, FUNDC1, SMC3, TMEM126A, LARP7, PSMD6, ATP5MG, SNW1, TIMM21, EPHA10, MED31, HNRNPDL, RWDD1, RP11-49K24.6, DNAJC7, SLU7,
TAF9, CLUL1, SUB1, PBDC1, TMA7, UTP11, LEO1, CHEK2, EME1, HYLS1, CEP15, OARD1, RAD1, CKS2, FMC1, RNF113A, C18ORF21, KIF20B, SPC25, DNAJB6, SNRPA1, CD58, TFB1M, NUP107, SRSF5,
PET117, NSUN5P2, SF3A3, METAP2, GTF2B, TOMM5, RAD51C, MRPS28, DBR1, C1D, ABCF1, RPAIN, MED4, PMFBP1, CNBP, RBIS, ZUP1, SDAD1P1, CWC22, UTP23, NDUFA12, RP11-247I13.3, SEC11C, DBF4, SMAP1,
CWF19L2, NSMCE2, HSPE1, UQCR10, TCEA1P2, CENPS-CORT, PTPRCAP, SMIM10L1, EXOSC9, HSCB, DUSP11, HAT1, USP1, SS18L2, RP11-277P12.6, CMC2, SNRPD1, ANKRD39, NIFK, TMEM14B, EXOSC8, CDKN3, CALM2, COX19, RP11-570P14.1,
NGDN, NPIPP1, RBM25, RSRC2, PSMA6, ENY2, PRPF38A, RBMX2, CCDC18, ATG3, NDUFB2, DNTTIP2, PAIP2, LIPT1, RPS20P35, PCMT1, MRPS5, METTL18, UQCC2, GBP6, TPRKB, EMG1, GNL2, LSM8, RP11-345J4.5,
SAP18, SLC25A33, SNRPC, TNF, RP11-465B22.3, ALKBH8, COXFA4L3, H3-5, BUD23, PNLIPP1, PDCD5, LAMTOR5, SOD1, AC006978.6, RP3-417G15.1, RP11-134F2.8, RPL36AL, MRPS22, DNAJC9, NSUN6, RPL26L1, DSN1, UQCRQ, RP11-290O12.1, GLS2,
MGME1, CABYR, LYSET, RPL7P9, TRMT112, PET100, DMBX1, NASP, UTP18, MRPL16, DYNLT2B, PIN4, PSPC1, DUSP12, CTD-3035D6.1, POLR1F, RBX1, RBM22, ZNF350, TCHP, ABI1, MRPS23, CRY1, NUP35, KIF9,
TMA16, HDIP1, FBXO43, RLIG1, CLDN16, RP11-449H3.3, CARD16, ODR4, DERL2, LAG3, LACTB2, TGDS, CFAP298, COX5B, C1orf56, ZNF10, TUBA4A, TGS1, SRP54, PPCS, PPIL4, KRT42P, PTPN22, PRPF3, POP5
